Phenotype: growth defective on low phosphate media
Species: Caenorhabditis elegans
Database: WormBase phenotype annotations
Description: Animals are unable to grow on media depleted of phosphate.
Identifier: WBPhenotype:0002235
Parent terms: is a organism physiology phenotype

Genes whose perturbation gives this phenotype (1):
- dpy-23 (AP-2 complex subunit mu): (allele) WB:WBVar00143530; (allele) WB:WBVar00146313
